voltage-gated calcium channel complex
Mus musculus, Gene Ontology annotations

A protein complex that forms a transmembrane channel through which calcium ions may pass in response to changes in membrane potential.

Identifier: GO:0005891
Synonyms: voltage gated calcium channel complex; voltage-dependent calcium channel complex; voltage-sensitive calcium channel complex
Parent terms: is a calcium channel complex; is a plasma membrane protein complex
Child terms with annotated genes: CatSper complex (17); ryanodine receptor complex (3); L-type voltage-gated calcium channel complex (11)
Aspect: cellular component
Evidence codes: IBA biological aspect of ancestor; IDA direct assay; IEA electronic annotation; IMP mutant phenotype; ISO sequence orthology; ISS sequence or structural similarity; TAS traceable author statement

Genes annotated directly (21):
- Cacnb4 (calcium channel, voltage-dependent, beta 4 subunit): part of, IDA PMID:10328888; IMP (part of forebrain) PMID:9705268; IMP (part of cerebellum) PMID:9705268; IEA; 2 more
- Cacna1a (calcium channel, voltage-dependent, P/Q type, alpha 1A subunit): part of, IDA PMID:10328888; IEA; IBA; ISO
- Cacnb3 (calcium channel, voltage-dependent, beta 3 subunit): part of, IDA PMID:10328888; IEA; IBA; ISO
- Cachd1 (cache domain containing 1): part of, IBA
- Cacna2d4 (calcium channel, voltage-dependent, alpha 2/delta subunit 4): part of, IBA; ISO
- Cacna1c (calcium channel, voltage-dependent, L type, alpha 1C subunit): part of, TAS PMID:11296258; IMP PMID:12881419; IMP PMID:3315915; IEA; 3 more
- Cacna1s (calcium channel, voltage-dependent, L type, alpha 1S subunit): part of, IEA; IBA; ISO
- Cacnb2 (calcium channel, voltage-dependent, beta 2 subunit): part of, IDA PMID:10328888; IEA; IBA; ISO
- Pde4d (phosphodiesterase 4D, cAMP specific): part of, IDA (part of heart) PMID:21670503
- Cacna1b (calcium channel, voltage-dependent, N type, alpha 1B subunit): part of, IDA PMID:10328888; IEA; IBA
- Cacng4 (calcium channel, voltage-dependent, gamma subunit 4): part of, IEA; ISO PMID:30911681
- Cacna1e (calcium channel, voltage-dependent, R type, alpha 1E subunit): part of, TAS PMID:11296258; IMP PMID:16924481; IEA; IBA; 1 more
- Pde4b (phosphodiesterase 4B, cAMP specific): part of, IDA (part of heart) PMID:21670503
- Cacna1f (calcium channel, voltage-dependent, alpha 1F subunit): part of, IEA; IBA; ISO
- Cacna2d1 (calcium channel, voltage-dependent, alpha2/delta subunit 1): part of, IMP PMID:28115397; ISO; IEA
- Cacna2d2 (calcium channel, voltage-dependent, alpha 2/delta subunit 2): part of, IDA PMID:11487633; IBA
- Cacna1h (calcium channel, voltage-dependent, T type, alpha 1H subunit): part of, IEA; ISS PMID:9670923
- Stac3 (SH3 and cysteine rich domain 3): part of, IDA PMID:28112192
- Cacna2d3 (calcium channel, voltage-dependent, alpha2/delta subunit 3): part of, IBA
- Cacna1d (calcium channel, voltage-dependent, L type, alpha 1D subunit): part of, TAS PMID:11296258; IEA; IBA; ISO
- Cacnb1 (calcium channel, voltage-dependent, beta 1 subunit): part of, IDA PMID:10328888; IEA; IBA; ISO

Genes annotated directly: part of, IEA (4):
Cacna1g Cacna1i Cacng1 Cacng2

Further genes annotated to more specific terms (23):
- Ryr2 (ryanodine receptor 2, cardiac)
- Cacng8 (calcium channel, voltage-dependent, gamma subunit 8)
- Catsperb (cation channel sperm associated auxiliary subunit beta)
- Catsper3 (cation channel, sperm associated 3)
- Ryr1 (ryanodine receptor 1, skeletal muscle)
- Cacng6 (calcium channel, voltage-dependent, gamma subunit 6)
- Slco6c1 (solute carrier organic anion transporter family, member 6c1)
- Fkbp1a (FK506 binding protein 1a)
- Catsperq (catsper channel auxiliary subunit theta)
- Catsperd (cation channel sperm associated auxiliary subunit delta)
- Catspere1 (cation channel sperm associated auxiliary subunit epsilon 1)
- Catsperg1 (cation channel sperm associated auxiliary subunit gamma 1)
- Hspa2 (heat shock protein family A (Hsp70) member 2)
- Catspere2 (cation channel sperm associated auxiliary subunit epsilon 2)
- Catsper1 (cation channel, sperm associated 1)
- Efcab9 (EF-hand calcium binding domain 9)
- Catsper4 (cation channel, sperm associated 4)
- Cacng7 (calcium channel, voltage-dependent, gamma subunit 7)
- Catsperg2 (cation channel sperm associated auxiliary subunit gamma 2)
- Catsper2 (cation channel, sperm associated 2)
- Catsperz (cation channel sperm associated auxiliary subunit zeta)
- Catsperh (catsper channel auxiliary subunit eta)
- Capstert (catsper channel auxiliary subunit tau)
